Set: regulation of mitotic cell cycle (GO:0007346)
Species: Saccharomyces cerevisiae
Database: YeastEnrichr library GO Biological Process 2018
Set type: genes annotated to a Gene Ontology biological process

Genes (43):
BCK1, BFR1, CAF120, CDC15, CDC28, CIK1, CKS1, CLA4, CLB1, CLB2, CLB3, CLB4, CLB5, CLB6, CLN1, CLN2, CLN3, ECO1, GLC7, IRC15, KAR3, KIC1, MET32, MIH1, MKK1,
MKK2, NIS1, NUP53, PBS2, PSE1, RTT101, SIS2, SKG3, SKM1, SMI1, SPS1, SSK2, SSK22, SSL2, SSN3, STE11, STE20, STE7
